Organism: Homo sapiens
Source: Harmonizome dataset DisGeNET Gene-Disease Associations
Set type: disease
Association: gene-disease associations curated from genetic association studies
Measurement: genetic association by data aggregation from genome-wide association and other genetic association studies

Genes (22):
ACACA CRH SLC6A3 PAEP OPRM1 CAPS CRHR2 BMS1 SPINT2 MAPK14 APOE SLC6A4 ENPEP MAOA CFP OPRK1 DRD4 DRD2 PDYN COMT CNR1 CTRL

Gene list: Dysphoric Mood
Link: https://www.disgenet.org/browser/0/1/0/C0233477
